Organism: Homo sapiens
Source: ChEA3 tissue library, ovary
Content: genes co-expressed with the factor in samples of this tissue

Co-expressed genes (300):
RICTOR, ATM, ZMYM2, EPC1, PHIP, ZNF292, CENPC, ZMYM6, KANSL1L, SENP7, CARF, PPIP5K2, UBR2, ZNF644, SETX, PKN2, ZNF451, PAPOLG, LRBA, STAG1, GTF2I, JMJD1C, ZMYM4, TRAPPC8, SMARCAD1,
ZNF148, AKAP9, BLTP1, STAG2, CLASP2, BMPR1A, MORC3, CREBRF, PIK3CA, SPAST, SOS2, TOP2B, ZNF107, FBXL3, BTBD8, MED13, ITSN2, FHIP2A, SCAI, ZNF322, MSH3, ATRX, CEP97, OXR1, DMXL1,
RLF, ZNF493, TMEM106B, PIBF1, HELZ, SP3, ARFGEF1, QSER1, FRYL, SEC24B, BIRC6, SLMAP, PCM1, FGD4, VPS13C, S100PBP, TPR, PBRM1, SBF2, GOLGB1, VPS13B, RALGAPA1, WDFY3, CEP135, SF3B1,
ZBTB41, RB1, ERBIN, ZNF33A, COP1, SHPRH, FNIP1, SNX13, FCHO2, MIS18BP1, SMCHD1, SCLT1, TRAPPC11, LIN54, XRN1, SMC5, DDX6, THADA, RAB3GAP2, TMEM67, ZMYM1, DOP1A, NIPBL, CCDC66, PCMTD1,
VCPIP1, SUPT20H, PHF20L1, CREB1, INTS6, OTUD4, ARID2, CHD9, CNOT6L, COPB1, AKAP11, PDS5A, CEP295, ALG10, DNAH14, BOD1L1, EDEM3, NPAT, RASA2, RAD50, TIA1, DPY19L4, KLHL24, SUCO, SKIL,
AHR, ZBTB44, ATAD2B, HCFC2, CRYBG3, ZNF518A, KRIT1, NHLRC2, ARHGAP5, PDS5B, UGGT2, MAP4K3, TTC21B, PHF3, ZYG11B, HIVEP1, CLOCK, BICRAL, OR12D3, DNAJB14, ABI2, PTPN4, NECTIN3, ZNF280D, ARID4A,
ZZZ3, UTRN, HELB, NF1, RBM12B, ASH1L, OMA1, BRCA2, CEP192, FAM135A, CFAP97, WAPL, PATJ, ELMOD2, RP11-536C10.13, CUL3, HECTD2, RIF1, GOLGA4, SMAD2, ZNF678, SCRN3, OR4C45, BRWD1, DENND1B,
PMS1, PHC3, ROCK2, GTF2IP4, DDX60, DZIP3, OSBPL8, STK33, MOB1A, EXOC1, TRIP12, AQR, ZC3H11A, PARP8, UBR3, GABPA, ZNF254, NRIP1, MGA, EEA1, CENPF, KAT2B, PPP4R3B, LTN1, CRNKL1,
MON2, TLR3, DSG2, ZC3H14, YTHDF3, MANEA, MTND6P25, ZNF708, ZNF800, EPC2, USP34, ATF7IP, BLOC1S6, CDC42BPA, FBXO30, ERCC6L2, HACD4, VEZF1, SLC35A5, FNBP1L, CAPN7, MAP9, TCP11L2, ZFP3, DNAJC13,
ZBTB33, FBXL4, RAPGEF6, HBP1, FRMD4B, PEAK1, SFT2D2, AC010967.1, AGO3, RP11-107C16.2, TDRD7, RAB11FIP2, SOS1, ZNF529, RANBP2, ZNF654, BAZ2B, USP9X, DOCK9, VPS13A, SCAF8, CDC14A, AFTPH, COG6, ZFX,
CASP8AP2, FRS2, DOCK11, N4BP2, ZNF92, PLCG2, SAMD13, OR7A10, SRFBP1, ADD3, RESP18, PIK3R4, TDRD3, ZC3H6, ZNF43, CTDSPL2, ZNF266, RPL9P8, TENT2, ZFYVE16, RUFY2, MTND6P9, ZNF280C, RALGAPB, CD2AP,
PHF6, HIPK3, INTS8, SCAF11, OPHN1, AHCTF1, POLR2M, XIAP, PIK3C2A, ARID4B, TET2, ZNF117, LIM2, CCNT2, DICER1, TPP2, ZCCHC7, ARAP2, ENPP4, USP15, ZNF808, MTCYBP20, KTN1, UFL1, RPAP2

Transcription factor: ELF2 (E74 like ETS transcription factor 2)
